# cellular response to copper ion

Organism: Bos taurus
Source: Gene Ontology annotations
Aspect: biological process
Evidence codes: IBA biological aspect of ancestor; IEA electronic annotation; ISS sequence or structural similarity

Any process that results in a change in state or activity of a cell (in terms of movement, secretion, enzyme production, gene expression, etc.) as a result of a copper ion stimulus.

Genes annotated directly (2):
- HSF1 (heat shock transcription factor 1): involved in, ISS
- AQP1 (aquaporin 1): involved in, ISS

Genes annotated directly: involved in, IBA (10):
- LOC101907769 (metallothionein-1A-like)
- MT1A (metallothionein-1A)
- PRNP (prion protein)
- MT3 (metallothionein 3)
- P55942
- MTNR1A (melatonin receptor 1A)
- LOC613358 (metallothionein 1E)
- PRND (prion like protein doppel)
- P55943
- MT2A (metallothionein 2A)

Genes annotated directly: involved in, IEA (4):
- A0AAF6YHR7
- AQP2 (aquaporin 2)
- DAXX (death domain associated protein)
- SNCA (synuclein alpha)

Further genes annotated to more specific terms (1):
ATP7B

Identifier: GO:0071280
Synonyms: cellular response to copper
Parent terms: is a response to copper ion; is a cellular response to metal ion
Child terms with annotated genes: cellular detoxification of copper ion (1)
